Organism: Homo sapiens
Source: DSigDB
Evidence: approved drug, ChEMBL activity

Targets (4):
- EPHX2 (epoxide hydrolase 2)
- ESR2 (estrogen receptor 2)
- ESRRA (estrogen related receptor alpha)
- ESR1 (estrogen receptor 1)

Compound: Fulvestrant
